Organism: Homo sapiens
Source: RegNetwork

Targets (2):
STX11, TAF9

Regulator: TAF6L (TATA-box binding protein associated factor 6 like)
